Organism: Danio rerio
Source: Alliance of Genome Resources disease annotations
Evidence codes: IEA electronic annotation

Associated genes (1):
- c1qbp (complement C1q binding protein): implicated via orthology, IEA based on C1QBP (Hsa)

Disease: combined oxidative phosphorylation deficiency 33
A combined oxidative phosphorylation deficiency that has material basis in homozygous or compound heterozygous mutation in the C1QBP gene on chromosome 17p13.2.
Identifier: DOID:0111495
Synonyms: C1QBP-related condition; COXPD33
Parent terms: is a autosomal recessive disease; is a combined oxidative phosphorylation deficiency
